peptidyl-serine ADP-ribosylation (GO:0018312)
Drosophila melanogaster, FlyEnrichr library GO Biological Process GeneRIF Predicted zscore

Set type: genes predicted for the term from their co-expression with genes already linked to it

Genes (37):
aop, babo, cnk, Dark, Dcr-1, DIP2, disp, enok, Ge-1, Hem, hyd, Kdm2, kto, kug, kuz, Map205, mei-41, mld, mop, msps, Nipped-A, Pak3, pds5, pod1, robo1,
rod, Rok, SMC1, Sos, Spc105R, Src42A, Sym, mTor, trr, Vang, vimar, XNP
